# olivopontocerebellar atrophy

Organism: Mus musculus
Source: Alliance of Genome Resources disease annotations
Evidence codes: IEA electronic annotation

A neurodegenerative disease that is characterized by progressive cerebellar ataxia, leading to clumsiness in body movements, veering from midline when walking, wide-based stance, and falls without signs of paralysis or weakness and has material basis in expansion of CAG triplet repeats (glutamine) resulting in degeneration of neuron in the cerebellum, pons and inferior olives.

Associated genes (2):
- Aptx (aprataxin): implicated via orthology, IEA based on APTX (Hsa)
- Atxn1 (ataxin 1): implicated via orthology, IEA based on ATXN1 (Hsa)

Further genes annotated to more specific terms (8):
Atxn2l, Tbp, Atxn2, Tbpl2, Atp2b3, Atxn7, Tbpl1, Atxn7l2

Identifier: DOID:14784
Synonyms: Dejerine Thomas syndrome; familial olivopontocerebellar atrophies; Familial Olivopontocerebellar Atrophy; Idiopathic Olivopontocerebellar Atrophies; Idiopathic Olivopontocerebellar Atrophy; Inherited Olivopontocerebellar Atrophies
Parent terms: is a neurodegenerative disease; is a multiple system atrophy; is a primary cerebellar degeneration
Child terms with annotated genes: spinocerebellar ataxia 2 (2); spinocerebellar ataxia 7 (2); spinocerebellar ataxia 17 (3); X-linked spinocerebellar ataxia 1 (1)
